Organism: Homo sapiens
Source: Human Protein Atlas

Genes (5):
DBH DDC HDC PNMT TH

Gene class: Catecholamine biosynthesis
